Organism: Mus musculus
Source: miEAA, GO Annotations indirect mature

microRNAs (27):
mmu-miR-26a-5p mmu-miR-15a-5p mmu-miR-7b-5p mmu-miR-758-3p mmu-miR-3470b mmu-miR-466l-5p mmu-miR-129-1-3p mmu-miR-133a-3p mmu-miR-1983 mmu-miR-466d-5p mmu-miR-9-5p mmu-miR-30e-5p mmu-miR-466i-5p mmu-miR-149-5p mmu-miR-412-3p mmu-miR-223-3p mmu-miR-1a-3p mmu-miR-466k mmu-miR-17-5p mmu-miR-298-5p mmu-miR-1896 mmu-let-7b-5p mmu-miR-3087-3p mmu-miR-541-5p mmu-miR-296-3p
mmu-miR-129-2-3p mmu-miR-324-3p

microRNA set: protein transporter activity (GO:0140318)
